# regulation of intracellular signal transduction (GO:1902531)

Organism: Caenorhabditis elegans
Source: WormEnrichr library GO Biological Process GeneRIF
Set type: genes linked to the term through PubMed papers that mention both

Genes (54):
- madd-3 (Protein kinase domain-containing protein;putative dual specificity protein kinase madd-3)
- atgl-1 (PNPLA domain-containing protein;Patatin-like phospholipase domain-containing protein atgl-1)
- sar-1 (Small COPII coat GTPase SAR1)
- pop-1 (Protein pop-1)
- phb-1 (Mitochondrial prohibitin complex protein 1)
- trx-1 (Thioredoxin-1)
- rab-11.1 (Ras-related protein rab-11.1)
- ceh-23 (Homeobox protein ceh-23)
- fpn-1.1 (Solute carrier family 40 member)
- glr-1 (Glutamate receptor 1)
- dlk-1 (Mitogen-activated protein kinase kinase kinase dlk-1)
- sys-1 (Beta-catenin homolog sys-1)
- mdt-15 (Mediator of RNA polymerase II transcription subunit 15)
- clc-1 (Claudin)
- par-3 (PDZ domain-containing protein;Partitioning defective protein 3)
- vps-50 (Vps54_N domain-containing protein)
- mom-2 (Protein mom-2)
- clk-1 (NADPH-dependent 3-demethoxyubiquinone 3-hydroxylase, mitochondrial)
- cep-1 (Transcription factor cep-1)
- mec-8 (RRM domain-containing protein)
- tom-1 (Lethal giant larvae homologue 2 domain-containing protein;V-SNARE coiled-coil homology domain-containing protein)
- fcho-1 (FCH domain only protein 2)
- let-23 (Receptor tyrosine-protein kinase let-23;receptor protein-tyrosine kinase)
- glp-1 (glp-1/Notch intracellular domain)
- agef-1 (SEC7 domain-containing protein)
- fox-1 (Sex determination protein fox-1)
- aak-2 (5'-AMP-activated protein kinase catalytic subunit alpha-2)
- unc-18 (Acetylcholine regulator unc-18)
- unc-13 (Phorbol ester/diacylglycerol-binding protein unc-13;Protein kinase C)
- hlh-30 (Helix-loop-helix protein 30)
- unc-101 (AP-1 complex subunit mu-1-I;MHD domain-containing protein)
- skn-1 (BZIP domain-containing protein;Protein skinhead-1)
- atf-7 (Transcription factor atf-7)
- par-1 (Serine/threonine-protein kinase par-1)
- crtc-1 (CREB-regulated transcription coactivator 1 homolog)
- pmk-3 (Mitogen-activated protein kinase pmk-3;mitogen-activated protein kinase)
- arf-5 (ADP-ribosylation factor)
- rei-1 (Guanine nucleotide exchange factor rei-1)
- atad-3 (ATPase family AAA domain-containing protein 3)
- sek-3 (mitogen-activated protein kinase kinase)
- lin-12 (lin-12/Notch intracellular domain)
- sma-10 (Leucine-rich repeats and immunoglobulin-like domains protein sma-10)
- nhr-49 (NR LBD domain-containing protein;Nuclear hormone receptor family member nhr-49)
- ubr-5 (E3 ubiquitin-protein ligase UBR5)
- daf-16 (Forkhead box protein O)
- gcs-1 (Glutamate--cysteine ligase)
- exc-7 (RRM domain-containing protein)
- egl-1 (Programmed cell death activator egl-1)
- sma-6 (Serine/threonine-protein kinase receptor sma-6)
- lid-1 (AB hydrolase-1 domain-containing protein;Abhydrolase domain-containing protein lid-1)
- osm-11 (Notch ligand osm-11)
- cdc-42 (Cell division control protein 42 homolog)
- cmk-1 (Calcium/calmodulin-dependent protein kinase type 1)
- asd-1 (RRM domain-containing protein)
